Organism: Rattus norvegicus
Source: Rat Genome Database disease ontology annotations
Evidence codes: ISO sequence orthology

Genes annotated directly (1):
- Prmt7 (protein arginine methyltransferase 7): ISO from ClinVar

Disease: pyuria
The presence of white blood cells (LEUKOCYTES) in the urine. It is often associated with bacterial infections of the urinary tract. Pyuria without BACTERIURIA can be caused by TUBERCULOSIS, stones, or cancer.
Identifier: DOID:1439
Synonyms: pus cells in urine; pyurias
Parent terms: is a urinary system disease
